PMC4102598-ppat.1004274.s014.xlsx-Up- Or Down-regulated Gene IDs-Unnamed 1
Homo sapiens, Enrichr library Rummagene signatures

Study: PMC4102598
Set type: gene sets mined from supplementary tables of open-access papers
Resource: https://rummagene.com/

Labelled up (68):
AKAP12, AKIRIN1, AMIGO2, ATF3, BCL3, BHLHE40, BIRC3, CCL20, CEBPD, CLDND1, CXCL1, CXCL2, CXCL3, CYRIA, DUSP1, DUSP5, EPC1, EREG, ERRFI1, ETS1, FGF5, GABARAPL1, GABARAPL3, GEM, HIF1A,
ICAM1, IER3, IFIT3, IL11, IL6, INHBA, IRAK2, JUNB, KDM6B, KLF5, KLF6, LIF, MAFF, MCL1, MNDA, NAMPT, NFE2L2, NFKBIA, NFKBIZ, NNMT, NPC1, PDP1, PFKFB3, PHLDA1, PIM1,
PLSCR1, PMAIP1, PPP1R15A, PYHIN1, RUNX1, SLC30A1, SLC38A2, SOCS3, SOD2, SPRY2, TFRC, TMEM165, UGDH, VEGFA, WEE1, ZC3HAV1, ZFP36L1, ZIC1
